# nuclear estrogen receptor binding

Organism: Canis lupus familiaris
Source: Gene Ontology annotations
Aspect: molecular function
Evidence codes: IBA biological aspect of ancestor; IEA electronic annotation

Binding to a nuclear estrogen receptor.

Genes annotated directly (3):
- DNAAF4 (dynein axonemal assembly factor 4): enables, IBA; IEA
- PAGR1 (PAXIP1 associated glutamate rich protein 1): enables, IBA; IEA
- SRARP (steroid receptor associated and regulated protein): enables, IBA; IEA

Genes annotated directly: enables, IEA (21):
- TAF10 (TATA-box binding protein associated factor 10)
- ZNF366 (zinc finger protein 366)
- PADI2 (peptidyl arginine deiminase 2)
- DCAF1 (DDB1 and CUL4 associated factor 1)
- MMS19 (MMS19 homolog, cytosolic iron-sulfur assembly component)
- DDX54 (DEAD-box helicase 54)
- MED1 (mediator complex subunit 1)
- WBP2 (WW domain binding protein 2)
- CTNNB1 (catenin beta 1)
- WIPI1 (WD repeat domain, phosphoinositide interacting 1)
- TACC1 (transforming acidic coiled-coil containing protein 1)
- DCAF13 (DDB1 and CUL4 associated factor 13)
- PPARGC1B (PPARG coactivator 1 beta)
- ESR1 (estrogen receptor 1)
- CCDC62 (coiled-coil domain containing 62)
- CNOT1 (CCR4-NOT transcription complex subunit 1)
- NCOA1 (nuclear receptor coactivator 1)
- TRIP4 (thyroid hormone receptor interactor 4)
- LEF1 (lymphoid enhancer binding factor 1)
- LATS1 (large tumor suppressor kinase 1)
- NKX3-1 (NK3 homeobox 1)

Identifier: GO:0030331
Parent terms: is a nuclear receptor binding
